Organism: Homo sapiens
Source: ChEA3, ENCODE ChIP-seq library
Content: genes bound by the factor in one ENCODE ChIP-seq experiment

Putative targets (402):
TSPY4 SCAND3 F3 RAB39B GBE1 LMNA ABCC6P1 MIR3193 DNAJB1 EIF3C PLA2G10 PRAP1 TTTY20 MIR4434 SERPINB8 GTF2IP1 TFE3 IKBKG HSD17B7P2 SLX1B H4C5 AFTPH TMTC4 TRNP1 ZNF148
SRGAP2B H4C4 CA13 TMEM205 RAB11B HAL ACSM2A G6PC1 PDXDC2P GSTA4 TCEANC ZNF3 PPP1R15A LPXN FAM138E H4C2 RNU11 FUNDC2 RBP4 ANG PRAMEF9 ALOXE3 IL31RA RNASE4 KDSR
LINC00114 ENOSF1 HSD17B7 DDIT3 FGF7P6 HSD17B2 HERC2 POMZP3 MMP20 SNAR-A4 AKR1B10 TVP23C GNG5 SEC16B TMEM184A SNAR-A5 FNBP4 H3C13 SELENOI KRTAP5-7 AHSG PLGLB2 MIR4645 SNAR-A1 NOS3
RPPH1 NAGPA CDK11B MFN2 SNORD114-22 RGPD6 MPV17 SLX1A SNAR-A11 SEPTIN7P9 FBXO2 ISG20 SNAR-A13 GUSBP9 STAG3L1 EIF3J FUT5 POLD4 GTF2H2B HP PMS2P5 UBXN4 UPP1 NGRN AMBP
CNPPD1 SACM1L DUSP6 PRECSIT C8B WASHC2EP LASP1 ZNF227 CA5A APOL1 CCDC159 TIA1 SNAR-A2 TSPY3 NME1 SNAR-A6 FOSL2 CRLF2 HERC2P3 RPAP3 TRIB1 MRPS11 SNAR-A7 WHAMMP3 KLF6
SNAR-A3 UBALD1 MRPL46 AHI1-DT ZBTB40 PARP2 ELOA3P PEX13 RAB4B-EGLN2 ERCC1 H2AC15 RIN1 FAM138C SFN LYSMD3 ANKRD1 SLC20A2 RNU4ATAC PSME4 SMN2 MTRNR2L6 EAPP RHBDF1 CRBN COMMD4
GUSBP2 GBP2 APOBEC3B VTRNA1-3 IFRD1 REXO1L1P CHEK2 ELL APOB HMGN4 MAFF EIF3CL RAB4B STARD10 STAG3L3 H2AC14 FRG1BP ILF2 FAM27C POLR2J4 GUSBP3 LAMP1 GSPT1 PILRB SNAR-C5
PCK1 AQP7P1 MRPS15 HCRT FGF7P3 FAM138A NR0B2 CMC1 DISC1 H4C11 NSUN5P2 ZNF764 TP53INP2 CASTOR3P NEK2 COQ10B AKR1C1 POLR2J3 SMN1 SP140L ZNF554 RPH3AL FAM27B NOMO1 TMEM144
SACK1G UCKL1 ACY1 CHP1 SNORD114-23 SYT8 GTF2H2 GPR39 DHRS4L2 WASHC2A RBM25 CCDC144CP VTRNA1-2 FAM86DP CYTOR CDK11A RNF103-CHMP3 FTL AZGP1P1 ALDH7A1 PTAFR ELF1 HIGD1A PEX6 SLC45A4
SNAR-A8 SLC1A5 UGT2B7 SGMS2 ORM2 NPC1 TGFBR2 CSRNP1 TMEM41B ZBTB43 SHF NR1I3 CBY3 GGT5 SLC7A5 HPD OSGIN1 IGFBP1 INHA HOXC10 STAG3L2 TUBA1C H2BC4 ARFGAP1 H2BC13
SPHK1 H2AC13 H2BP1 RTN4 RBM7 NOCT ABCC6 SNAR-C2 NOTCH2NLA NBPF10 H3C2 UGT2A3 NF1 ZNF233 PRAMEF15 CUEDC2 KBTBD6 SERPIND1 SDSL RPS29 GRSF1 AHI1 CRYBB2P1 SNAR-C3 NOMO3
CA9 DUSP1 PSMD9 HPR S100P BCAR1 H2AC20 WASHC2C IDS NEU1 DPP9 ENO1 ARL17A TF FAM138F GOLGA6L5P CUEDC1 APOBEC1 PRNP SNAR-A9 TVP23C-CDRT4 NBPF11 EPHA2 SNAR-A10 CYFIP1
SNAR-B1 ATG16L1 IL32 MT2A LPAL2 NBPF9 ORM1 RETREG2 SUMF2 SNORD114-20 USPL1 FAM111B WHAMMP2 NINL UBE2Q2P2 ID1 SPDYE8 POGLUT3 SEC14L1 NOTCH2 NBPF15 UBE2Q2P1 RPS8 SNX29P1 RGPD8
H4C15 SNAR-C4 POLR2J VPS33A CD109 SLC27A5 CLU MYL6B RAB30 RNF34 ERBB3 MTHFR RGPD2 APOH MCL1 NID1 SNAR-B2 PMS2P2 ACSM2B ZKSCAN1 NME1-NME2 PSMD14 SNAR-C1 NLRC4 MAP2K3
PLEKHM1P1 AVPI1 EPCAM APOA2 PLS1 MTRNR2L8 DUX4L4 SPAG7 PRR7 AGT TUBB3 GTF2H2C UCHL5 NOMO2 H4C14 HERC2P2 SNORD114-21 SNAR-A12 PLGLB1 HSCB MED17 GADD45A ELOA3BP LYPLA2 RPL29
SPATA12 RGPD5 EIPR1 ZNF717 GTF2H2C_2 H2BC15 ENO1-AS1 VTRNA1-1 NEURL2 GPN1 POLG HEXB SERPINB9P1 FAM86FP MMP19 ZNF217 SLC22A10 H4C8 SNHG20 NIBAN2 ALDH1L1 MGST2 NSUN5P1 PXT1 KLF10
POLR2J2 SNAR-A14

Experiment (factor, cell type, genome): FOSL2 HEPG2 HG19
